Organism: Homo sapiens
Source: Harmonizome dataset GO Biological Process Annotations 2015
Set type: biological process

Genes (17):
TREM1 CXCL6 SERPINB9 CTSG JAGN1 PLA2G1B ELANE NCF1 ADAM17 ACE IL6 LYST KMT2E TUSC2 CXCL5 SPON2 CAMK4

Gene set: myeloid leukocyte mediated immunity
Any process involved in the carrying out of an immune response by a myeloid leukocyte. (Gene Ontology, GO_0002444)
Link: http://amigo.geneontology.org/amigo/term/GO:0002444
